transmembrane transporter activity
Mus musculus, Gene Ontology annotations

Enables the transfer of a substance, usually a specific substance or a group of related substances, from one side of a membrane to the other.

Identifier: GO:0022857
Parent terms: is a transporter activity
Child terms with annotated genes: amine transmembrane transporter activity (11); neurotransmitter transmembrane transporter activity (18); water transmembrane transporter activity (15); monoatomic ion transmembrane transporter activity (734); molybdate ion transmembrane transporter activity (1); bicarbonate transmembrane transporter activity (31); nitrate transmembrane transporter activity (1); carbohydrate transmembrane transporter activity (34); polyol transmembrane transporter activity (9); amino acid transmembrane transporter activity (108); polyamine transmembrane transporter activity (13); urea transmembrane transporter activity (6); nucleobase transmembrane transporter activity (9); choline transmembrane transporter activity (17); heme transmembrane transporter activity (8); efflux transmembrane transporter activity (19); organophosphate ester transmembrane transporter activity (51); quaternary ammonium group transmembrane transporter activity (18); alcohol transmembrane transporter activity (7); nucleobase-containing compound transmembrane transporter activity (57); oxidative phosphorylation uncoupler activity (5); toxin transmembrane transporter activity (9); passive transmembrane transporter activity (507); active transmembrane transporter activity (412); macromolecule transmembrane transporter activity (23); nitric oxide transmembrane transporter activity (1); carbon dioxide transmembrane transporter activity (5); oligopeptide transmembrane transporter activity (16); xenobiotic transmembrane transporter activity (32); carboxylic acid transmembrane transporter activity (204); modified amino acid transmembrane transporter activity (33); vitamin transmembrane transporter activity (33); lipid transmembrane transporter activity (64); acetate ester transmembrane transporter activity (4); azole transmembrane transporter activity (14); carbohydrate derivative transmembrane transporter activity (59); sulfur compound transmembrane transporter activity (62); salt transmembrane transporter activity (13); peptide transmembrane transporter activity (6); dimethylarginine transmembrane transporter activity (1)
Aspect: molecular function
Further genes annotated only to more specific terms: 890
Evidence codes: EXP inferred from experiment; IBA biological aspect of ancestor; IDA direct assay; IEA electronic annotation; IMP mutant phenotype; IPI physical interaction; ISO sequence orthology; ISS sequence or structural similarity; NAS non-traceable author statement; TAS traceable author statement

Genes annotated directly (42):
- Abcb1a (ATP-binding cassette, sub-family B member 1A): enables, IMP (part of xenobiotic transport across blood-brain barrier; has input huperzine A) PMID:28587984
- Abcc2 (ATP-binding cassette, sub-family C member 2): enables, IMP (part of heme catabolic process; occurs in plasma membrane) PMID:16421286; IEA
- Abcc4 (ATP-binding cassette, sub-family C member 4): enables, IDA PMID:23665398
- Abcc6 (ATP-binding cassette, sub-family C member 6): enables, ISO; IEA
- Abcg2 (ATP binding cassette subfamily G member 2 (Junior blood group)): enables, IDA PMID:23665398; ISO
- Ank (progressive ankylosis): enables, IDA PMID:10894769; IEA; ISO
- Asic1 (acid-sensing ion channel 1): enables, ISO
- Mmgt1 (membrane magnesium transporter 1): enables, IDA PMID:18057121
- Mmgt2 (membrane magnesium transporter 2): enables, IDA PMID:18057121
- Sec61a1 (SEC61 translocon subunit alpha 1): enables, EXP PMID:14508489; EXP PMID:14508490
- Slc11a2 (solute carrier family 11 (proton-coupled divalent metal ion transporters), member 2): enables, ISO
- Slc19a1 (solute carrier family 19 (folate transporter), member 1): enables, ISO; IEA
- Slc22a1 (solute carrier family 22 (organic cation transporter), member 1): enables, IDA PMID:12176030; IEA; ISS; IBA; 1 more
- Slc22a16 (solute carrier family 22 (organic cation transporter), member 16): enables, IEA; ISO; ISS; IBA
- Slc22a17 (solute carrier family 22 (organic cation transporter), member 17): enables, TAS; IEA; IBA
- Slc22a19 (solute carrier family 22 (organic anion transporter), member 19): enables, IDA PMID:15068970; IEA; IBA; ISO
- Slc22a2 (solute carrier family 22 (organic cation transporter), member 2): enables, IDA PMID:12176030; IEA; ISS; IBA; 2 more
- Slc22a20 (solute carrier family 22 (organic anion transporter), member 20): enables, NAS PMID:15369770; IEA; IBA
- Slc22a27 (solute carrier family 22, member 27): enables, IEA; IBA; ISO
- Slc22a3 (solute carrier family 22 (organic cation transporter), member 3): enables, IDA PMID:10966924; IDA (occurs in microglial cell; transports or maintains localization of N-methyl-4-phenylpyridinium; has target start location extracellular region; has target end location intracellular anatomical structure) PMID:28543680; IEA; ISO; 2 more
- Slc22a6 (solute carrier family 22 (organic anion transporter), member 6): enables, IDA PMID:10751225; IDA PMID:15944205; IMP (occurs in proximal tubule) PMID:22169006; IEA; 3 more
- Slc22a7 (solute carrier family 22 (organic anion transporter), member 7): enables, TAS PMID:10751225; IDA PMID:12034823; IDA PMID:12065749; IEA; 2 more
- Slc22a8 (solute carrier family 22 (organic anion transporter), member 8): enables, IDA PMID:15944205; TAS; IEA; ISS; 2 more
- Slc25a16 (solute carrier family 25 (mitochondrial carrier, Graves disease autoantigen), member 16): enables, ISS (has input 3'-dephospho-CoA(2-)); IEA; ISO
- Slc29a3 (solute carrier family 29 (nucleoside transporters), member 3): enables, ISS; IEA; ISO
- Slc41a1 (solute carrier family 41, member 1): enables, IDA PMID:15713785; IEA; ISO
- Slc41a2 (solute carrier family 41, member 2): enables, IDA PMID:15809054
- Slc46a3 (solute carrier family 46, member 3): enables, IEA; IBA; ISO
- Slc47a1 (solute carrier family 47, member 1): enables, ISS; ISO; IEA
- Slc47a2 (solute carrier family 47, member 2): enables, IDA PMID:17715386; IBA; ISO
- Slc51a (solute carrier family 51, alpha subunit): enables, IPI with Slc51b PMID:12719432; IBA
- Slc51b (solute carrier family 51, beta subunit): enables, IPI with Slc51a PMID:12719432; IEA
- Slc67a1 (solute carrier family 67 member 1): enables, TAS PMID:10751225; IEA
- Slc75a1 (solute carrier family 75 member 1): enables, IEA; IBA; ISO PMID:18638446
- Slco1a1 (solute carrier organic anion transporter family, member 1a1): enables, IDA PMID:10600646; IEA; ISO
- Slco1a4 (solute carrier organic anion transporter family, member 1a4): enables, IDA PMID:12101011; IEA; ISO
- Slco1b2 (solute carrier organic anion transporter family, member 1b2): enables, IEA; ISS; ISO; ISS PMID:10833452
- Slco2b1 (solute carrier organic anion transporter family, member 2b1): enables, IMP PMID:31123035; ISO; ISS
- Slco3a1 (solute carrier organic anion transporter family, member 3a1): enables, ISS; IEA; ISO
- Slco4c1 (solute carrier organic anion transporter family, member 4C1): enables, IEA; ISO; ISS
- Tmem14c (transmembrane protein 14C): enables, IMP (has input protoporphyrinogen(2-); occurs in mitochondrial inner membrane) PMID:25157825
- Ucp1 (uncoupling protein 1 (mitochondrial, proton carrier)): enables, ISO; IEA

Genes annotated directly: enables, IEA (113):
- Slc5a10 (solute carrier family 5 (sodium/glucose cotransporter), member 10)
- Slc16a9 (solute carrier family 16 (monocarboxylic acid transporters), member 9)
- Slc12a6 (solute carrier family 12, member 6)
- Slc35f1 (solute carrier family 35, member F1)
- Slc12a3 (solute carrier family 12, member 3)
- Slc23a1 (solute carrier family 23 (nucleobase transporters), member 1)
- Slc2a2 (solute carrier family 2 (facilitated glucose transporter), member 2)
- Slco2a1 (solute carrier organic anion transporter family, member 2a1)
- Slc18a2 (solute carrier family 18 (vesicular monoamine), member 2)
- Slc12a4 (solute carrier family 12, member 4)
- Gja1 (gap junction protein, alpha 1)
- Slc16a4 (solute carrier family 16 (monocarboxylic acid transporters), member 4)
- Slc16a1 (solute carrier family 16 (monocarboxylic acid transporters), member 1)
- Slc17a5 (solute carrier family 17 (anion/sugar transporter), member 5)
- Slc2a7 (solute carrier family 2 (facilitated glucose transporter), member 7)
- Slc43a3 (solute carrier family 43, member 3)
- Slc13a1 (solute carrier family 13 (sodium/sulfate symporters), member 1)
- Slc49a3 (solute carrier family 49 member 3)
- Slc17a8 (solute carrier family 17 (sodium-dependent inorganic phosphate cotransporter), member 8)
- Slc35f6 (solute carrier family 35, member F6)
- Slc45a1 (solute carrier family 45, member 1)
- Slc23a3 (solute carrier family 23 (nucleobase transporters), member 3)
- Slc16a11 (solute carrier family 16 (monocarboxylic acid transporters), member 11)
- Sv2a (synaptic vesicle glycoprotein 2a)
- Slc45a4 (solute carrier family 45, member 4)
- Slc60a1 (solute carrier family 60 member 1)
- Slc12a1 (solute carrier family 12, member 1)
- Slco5a1 (solute carrier organic anion transporter family, member 5A1)
- Slc2a5 (solute carrier family 2 (facilitated glucose transporter), member 5)
- Slc12a2 (solute carrier family 12, member 2)
- Slc15a3 (solute carrier family 15, member 3)
- Slc7a6 (solute carrier family 7 (cationic amino acid transporter, y+ system), member 6)
- Slc16a6 (solute carrier family 16 (monocarboxylic acid transporters), member 6)
- Slc7a2 (solute carrier family 7 (cationic amino acid transporter, y+ system), member 2)
- Slc15a4 (solute carrier family 15, member 4)
- Slc5a2 (solute carrier family 5 (sodium/glucose cotransporter), member 2)
- Slc13a5 (solute carrier family 13 (sodium-dependent citrate transporter), member 5)
- Slc45a3 (solute carrier family 45, member 3)
- Flvcr2 (feline leukemia virus subgroup C cellular receptor 2)
- Sv2b (synaptic vesicle glycoprotein 2b)
- Slc44a1 (solute carrier family 44, member 1)
- Slc60a2b (solute carrier family 60 member 2B)
- Slc16a3 (solute carrier family 16 (monocarboxylic acid transporters), member 3)
- Slc16a7 (solute carrier family 16 (monocarboxylic acid transporters), member 7)
- Slc7a3 (solute carrier family 7 (cationic amino acid transporter, y+ system), member 3)
- Abcc3 (ATP-binding cassette, sub-family C member 3)
- Slc16a14 (solute carrier family 16 (monocarboxylic acid transporters), member 14)
- Gm5134 (predicted gene 5134)
- Slc15a1 (solute carrier family 15 (oligopeptide transporter), member 1)
- Slc22a4 (solute carrier family 22 (organic cation transporter), member 4)
- Slc18a1 (solute carrier family 18 (vesicular monoamine), member 1)
- Slc7a11 (solute carrier family 7 (cationic amino acid transporter, y+ system), member 11)
- Mfsd1 (major facilitator superfamily domain containing 1)
- Slc2a10 (solute carrier family 2 (facilitated glucose transporter), member 10)
- Slc2a4 (solute carrier family 2 (facilitated glucose transporter), member 4)
- Slc7a5 (solute carrier family 7 (cationic amino acid transporter, y+ system), member 5)
- Slc2a8 (solute carrier family 2, (facilitated glucose transporter), member 8)
- Slc5a8 (solute carrier family 5 (iodide transporter), member 8)
- Slc16a2 (solute carrier family 16 (monocarboxylic acid transporters), member 2)
- Timm23 (translocase of inner mitochondrial membrane 23)
- Slc23a2 (solute carrier family 23 (nucleobase transporters), member 2)
- Slc5a11 (solute carrier family 5 (sodium/glucose cotransporter), member 11)
- Slc16a13 (solute carrier family 16 (monocarboxylic acid transporters), member 13)
- Slc23a4 (solute carrier family 23 member 4)
- Slc37a2 (solute carrier family 37 (glycerol-3-phosphate transporter), member 2)
- Slc37a4 (solute carrier family 37 (glucose-6-phosphate transporter), member 4)
- Slc44a4 (solute carrier family 44, member 4)
- Slc5a12 (solute carrier family 5 (sodium/glucose cotransporter), member 12)
- Slc2a12 (solute carrier family 2 (facilitated glucose transporter), member 12)
- Slc2a3 (solute carrier family 2 (facilitated glucose transporter), member 3)
- Slc5a7 (solute carrier family 5 (choline transporter), member 7)
- Slc2a9 (solute carrier family 2 (facilitated glucose transporter), member 9)
- Slc7a4 (solute carrier family 7 (cationic amino acid transporter, y+ system), member 4)
- Slc13a3 (solute carrier family 13 (sodium-dependent dicarboxylate transporter), member 3)
- Slc60a2a (solute carrier family 60 member 2A)
- Slc7a13 (solute carrier family 7, (cationic amino acid transporter, y+ system) member 13)
- Slc7a1 (solute carrier family 7 (cationic amino acid transporter, y+ system), member 1)
- Slc7a10 (solute carrier family 7 (cationic amino acid transporter, y+ system), member 10)
- Slc12a5 (solute carrier family 12, member 5)
- Slc43a2 (solute carrier family 43, member 2)
- Slc12a7 (solute carrier family 12, member 7)
- Slc45a2 (solute carrier family 45, member 2)
- Slc16a8 (solute carrier family 16 (monocarboxylic acid transporters), member 8)
- Slc7a9 (solute carrier family 7 (cationic amino acid transporter, y+ system), member 9)
- Slc17a7 (solute carrier family 17 (sodium-dependent inorganic phosphate cotransporter), member 7)
- Slc7a12 (solute carrier family 7 (cationic amino acid transporter, y+ system), member 12)
- Slc18b1 (solute carrier family 18, subfamily B, member 1)
- Slc7a15 (solute carrier family 7 (cationic amino acid transporter, y+ system), member 15)
- Slc18a3 (solute carrier family 18 (vesicular monoamine), member 3)
- Slc13a4 (solute carrier family 13 (sodium/sulfate symporters), member 4)
- Slc16a5 (solute carrier family 16 (monocarboxylic acid transporters), member 5)
- Slc5a1 (solute carrier family 5 (sodium/glucose cotransporter), member 1)
- Slc15a2 (solute carrier family 15 (H+/peptide transporter), member 2)
- Slc7a7 (solute carrier family 7 (cationic amino acid transporter, y+ system), member 7)
- Slc7a14 (solute carrier family 7 (cationic amino acid transporter, y+ system), member 14)
- Slc12a9 (solute carrier family 12 (potassium/chloride transporters), member 9)
- AU018091 (expressed sequence AU018091)
- Flvcr1 (feline leukemia virus subgroup C cellular receptor 1)
- Slc60a2c (solute carrier family 60 member 2C)
- Sv2c (synaptic vesicle glycoprotein 2c)
- Slc37a3 (solute carrier family 37 (glycerol-3-phosphate transporter), member 3)
- Slc5a5 (solute carrier family 5 (sodium iodide symporter), member 5)
- Slc17a9 (solute carrier family 17, member 9)
- Mfsd8 (major facilitator superfamily domain containing 8)
- Slc13a2 (solute carrier family 13 (sodium-dependent dicarboxylate transporter), member 2)
- Slc17a6 (solute carrier family 17 (sodium-dependent inorganic phosphate cotransporter), member 6)
- Slc37a1 (solute carrier family 37 (glycerol-3-phosphate transporter), member 1)
- Slc5a3 (solute carrier family 5 (inositol transporters), member 3)
- Slc2a13 (solute carrier family 2 (facilitated glucose transporter), member 13)
- Slc2a1 (solute carrier family 2 (facilitated glucose transporter), member 1)
- Abcc9 (ATP-binding cassette, sub-family C member 9)
- Slc43a1 (solute carrier family 43, member 1)
- Slc5a6 (solute carrier family 5 (sodium-dependent vitamin transporter), member 6)

Genes annotated directly: enables, IEA; ISO (17):
Abcb9 Abcc1 Aqp1 Oscp1 Ralbp1 Slc22a21 Slc22a26 Slc22a28 Slc22a29 Slc22a30 Slc22a5 Slc29a4 Slc35f2 Slc7a8 Slco1a6 Slco1a7 Slco1a8

Genes annotated directly: enables, IEA; IBA (30):
Slc15a5, Slc16a10, Slc16a12, Slc17a1, Slc17a2, Slc17a4, Slc22a12, Slc22a13, Slc22a14, Slc22a15, Slc22a22, Slc22a23, Slc2a6, Slc33a2, Slc44a2, Slc44a3, Slc44a5, Slc46a1, Slc46a2, Slc5a4a, Slc5a4b, Slc5a9, Slc67a2, Slc71a2, Slc72a1,
Spns1, Spns2, Spns3, Svop, Svopl

Genes annotated directly: enables, IEA; ISS; ISO (4):
- Slc17a3 (solute carrier family 17 (sodium phosphate), member 3)
- Slco1a5 (solute carrier organic anion transporter family, member 1a5)
- Slco1c1 (solute carrier organic anion transporter family, member 1c1)
- Slco4a1 (solute carrier organic anion transporter family, member 4a1)

Genes annotated directly: enables, IBA (20):
- Slc35a5 (solute carrier family 35, member A5)
- Sfxn3 (sideroflexin 3)
- Tmem184c (transmembrane protein 184C)
- Cnnm3 (cyclin M3)
- Sfxn2 (sideroflexin 2)
- Slc25a43 (solute carrier family 25, member 43)
- Cnnm1 (cyclin M1)
- Slc25a30 (solute carrier family 25, member 30)
- Slc25a48 (solute carrier family 25, member 48)
- Tmem184a (transmembrane protein 184a)
- Slc25a11 (solute carrier family 25 (mitochondrial carrier oxoglutarate carrier), member 11)
- Sfxn1 (sideroflexin 1)
- Letm2 (leucine zipper-EF-hand containing transmembrane protein 2)
- Sfxn4 (sideroflexin 4)
- Slc25a47 (solute carrier family 25, member 47)
- Slc25a27 (solute carrier family 25, member 27)
- Slc25a54 (solute carrier family 25, member 54)
- Slc35a4 (solute carrier family 35, member A4)
- Tmem184b (transmembrane protein 184b)
- Slc25a45 (solute carrier family 25, member 45)

Complexes and other annotated entities (1):
- CatSpermasome complex, gamma subunit variant 2: enables, NAS PMID:34225353
